Relations of Homo sapiens DNM1P34 in curated interaction databases, through Pathway Commons

DNM1P34 interacts with OBSL1 (BioGRID) [PMID 31343991].